negative regulation of macrophage chemotaxis
Gallus gallus, Gene Ontology annotations

Any process that decreases the rate, frequency or extent of macrophage chemotaxis. Macrophage chemotaxis is the movement of a macrophage in response to an external stimulus.

Identifier: GO:0010760
Parent terms: is a negative regulation of leukocyte chemotaxis; is a regulation of macrophage chemotaxis; is a negative regulation of macrophage migration
Regulates: negatively regulates macrophage chemotaxis
Aspect: biological process
Evidence codes: IEA electronic annotation

Genes annotated directly (3):
- STAP1 (signal transducing adaptor family member 1): involved in, IEA
- C5 (complement component 5): involved in, IEA
- MIF (macrophage migration inhibitory factor): involved in, IEA
